Gene list: KEGG_VALINE_LEUCINE_AND_ISOLEUCINE_BIOSYNTHESIS
Species: Homo sapiens
Database: MSigDB 2026.2.Hs, KEGG legacy pathways
Description: Valine, leucine and isoleucine biosynthesis
Exact source: hsa00290

Members (11):
LARS2, PDHA1, VARS1, IARS2, BCAT1, PDHB, VARS2, LARS1, PDHA2, BCAT2, IARS1
